Organism: Homo sapiens
Source: Enrichr library Rare Diseases AutoRIF ARCHS4 Predictions
Set type: genes associated with a disease
Resource: https://amp.pharm.mssm.edu/geneshot/

Genes (200):
PLBD1, PTPN6, CD300LB, SHKBP1, OSCAR, CYBA, CDC42SE1, VAV1, PTPRC, PARVG, WAS, TYMP, EVI2B, TYROBP, LILRA5, PPP1R18, ACSL1, FPR1, STAT6, LILRA2, LILRB3, NOD2, GMIP, COTL1, FCN1,
SELPLG, NINJ1, LGALS9, ADGRE5, HLA-B, NCF2, JAML, GLIPR2, LCP2, SBNO2, LILRB1, APOBR, TLR8, CFP, TLR2, RIPOR2, ELF4, IL10RA, ADGRG3, LRRC25, PILRA, ARHGAP25, HCLS1, TNFRSF14, GPSM3,
DOCK8, GRK2, GBP2, AOAH, AC018755.18, HCK, CSF2RB, SIRPB2, CTSS, MX2, ABTB1, PPM1M, PIK3R5, TBXAS1, ADCY7, ARRB2, PIK3CD, TAP1, RASGRP4, NCF1, RNF19B, TGFB1, DOK3, R3HDM4, FPR2,
SIGLEC14, ALOX5, C5AR1, FERMT3, MOB3A, TNFRSF10C, RGS14, EFHD2, DOCK2, NCKAP1L, C19orf38, SLC15A3, TNFRSF1B, SLC11A1, ARHGAP27, IRF1, ARHGAP4, P2RY13, HLA-E, NLRC5, EMILIN2, CLEC7A, FGD3, CCR1, NADK,
LITAF, CYBB, AQP9, PSTPIP1, SIRPB1, BCL3, ADGRE1, IL17RA, VSIR, MYO1F, LAPTM5, CYTH4, MNDA, ARAP1, LCP1, MAN2B1, PRKCD, STX11, CD53, IL6R, HRH2, PIK3AP1, THEMIS2, NCF1C, SLC43A2,
ICAM3, LILRA1, FMNL1, SIGLEC5, WIPF1, ARHGAP30, AP5B1, ITGAX, RNF149, UNC93B1, AKNA, TMEM71, CASP4, LSP1, MYO1G, CXCR1, SIGLEC9, MPEG1, IGSF6, APOBEC3A, HLA-A, SIPA1, CORO1A, LILRA6, DPEP2,
CYTH1, FGR, FCER1G, VASP, HLA-C, RHOG, ADGRE2, STXBP2, RAC2, MMP25, ITGAM, RIN3, APBB1IP, TNFAIP2, ADA2, CCDC88B, NFAM1, ZDHHC18, LYN, VNN2, CEACAM3, TLR1, TCIRG1, SMAP2, ARHGAP45,
CD4, SECTM1, NBEAL2, ARHGAP9, CLEC12A, RPS6KA1, RELT, CLEC4E, RASSF5, TAGAP, PLEKHO2, SPI1, PLCB2, ATG16L2, GLT1D1, ADAM8, LILRB2, FGL2, NCF1B, TLR4, HK3, SELL, MYD88, PTAFR, NCF4

Gene set: Pyogenic arthritis pyoderma gangrenosum and acne
